Gene list: APOBEC3B
Species: Homo sapiens
Database: Harmonizome dataset Pathway Commons Protein-Protein Interactions
Description: apolipoprotein B mRNA editing enzyme, catalytic polypeptide-like 3B. This gene is a member of the cytidine deaminase gene family. It is one of seven related genes or pseudogenes found in a cluster, thought to result from gene duplication, on chromosome 22. Members of the cluster encode proteins that are structurally and functionally related to the C to U RNA-editing cytidine deaminase APOBEC1. It is thought that the proteins may be RNA editing enzymes and have roles in growth or cell cycle control. A hybrid gene results from the deletion of approximately 29.5 kb of sequence between this gene, APOBEC3B, and the adjacent gene APOBEC3A. The breakpoints of the deletion are within the two genes, so the deletion allele is predicted to have the promoter and coding region of APOBEC3A, but the 3' UTR of APOBEC3B. Two transcript variants encoding different isoforms have been found for this gene. [provided by RefSeq, Jul 2012] (NCBI Entrez Gene Database, 9582)
Link: http://www.ncbi.nlm.nih.gov/gene/9582
Set type: interacting protein
Association: protein-protein associations from low-throughput or high-throughput protein-protein interaction data
Measurement: association by data aggregation

Genes (594):
ACADM, ACOX1, ACTA2, ACTB, ACTBL2, ACTN1, AGL, AGO1, AGO2, AGO3, AHCY, AHNAK, AIFM1, ALB, ALDH1B1, ALDH2, ALDH3A2, ALDH9A1, ALDOC, ALYREF, AMPD1, ANK2, ANXA1, ANXA2, ANXA4,
ANXA7, ARF1, ARID1B, ATG16L1, ATG3, ATG4A, ATG4B, ATG5, ATG7, ATP1A1, ATP5F1A, ATP5F1B, ATP5F1C, ATP5MG, ATP5PO, BAG4, BCKDHA, BEND5, BRIX1, BUB3, C18orf32, C1QBP, CAD, CALML5, CALR,
CANX, CAPZB, CARM1, CAT, CBR3, CCT2, CCT3, CCT4, CCT5, CCT6A, CCT7, CCT8, CDC5L, CDK4, CFL1, CHTOP, CIRBP, CIZ1, CKB, CLIC1, CLINT1, CLTC, CLTCL1, CNN3, COPB1,
COXFA4, CPSF6, CRKL, CSNK2A1, CSNK2A2, CSNK2B, CSRP2, CSTB, CTPS1, CTSA, CTSD, CUL3, CYP2C8, CYP4Z2P, DAP3, DARS1, DAZAP1, DCD, DDB1, DDOST, DDX1, DDX17, DDX20, DDX21, DDX3X,
DDX5, DENND3, DGAT2L7P, DHX15, DHX30, DHX8, DHX9, DLAT, DLD, DNAJA1, DNAJB1, DNAJC10, DNAJC7, DOCK7, DOK1, DSC2, DSG1, DSP, DUT, DYNC1H1, ECH1, EED, EEF1A1, EEF1A2, EEF1B2,
EEF1G, EEF2, EFTUD2, EIF4A1, EIF5A, EIF5A2, ELAVL1, ENO1, ENO2, EPDR1, EPPK1, EPRS1, ERH, EWSR1, EXOSC2, EXOSC9, EZR, F7, F8, FAM91A1, FASN, FLCN, FLG2, FLNA, FLNB,
FLNC, FNIP1, FOXK1, FOXK2, FTSJ3, FUS, FYCO1, G3BP1, GABARAP, GABARAPL1, GABARAPL2, GAPDH, GART, GFAP, GMDS, GMPS, GPC6, GRB2, GRWD1, GSN, GSTP1, GTF2I, GYG1, GYS1, H1-10,
H1-2, H2AC4, H2BC13, H2BC21, H4C6, HACD3, HADHA, HADHB, HNRNPA0, HNRNPA1, HNRNPA2B1, HNRNPA3, HNRNPAB, HNRNPC, HNRNPCL1, HNRNPD, HNRNPDL, HNRNPF, HNRNPH1, HNRNPH2, HNRNPH3, HNRNPK, HNRNPL, HNRNPM, HNRNPR,
HNRNPU, HNRNPUL1, HNRNPUL2, HPRT1, HSD17B10, HSD17B4, HSP90AA1, HSP90AA2P, HSP90AB1, HSP90AB2P, HSP90B1, HSPA1B, HSPA1L, HSPA4, HSPA4L, HSPA5, HSPA6, HSPA7, HSPA8, HSPA9, HSPB1, HSPD1, HSPE1, HSPH1, IGF2BP1,
IGF2BP3, IGHG2, IGHM, IGKV1-5, ILF2, ILF3, IMPDH2, IPO5, IQCB1, IQGAP2, IQSEC1, IRS4, JUP, KARS1, KBTBD6, KEAP1, KHDRBS1, KHSRP, KLHL12, KPNA2, KRT1, KRT10, KRT13, KRT14, KRT16,
KRT17, KRT2, KRT24, KRT27, KRT3, KRT4, KRT5, KRT6A, KRT6B, KRT6C, KRT71, KRT75, KRT76, KRT77, KRT82, KRT9, KYAT3, LACRT, LDHA, LETM2, LGALS3BP, LGALS7B, LGMN, LMNA, LRRC47,
LSM2, LTV1, LYAR, MAP1A, MAP1B, MAP1LC3A, MAP1LC3C, MAP1S, MAP4, MAP7D1, MARS1, MAT2A, MATR3, MCCC2, MCM3, MCM5, MDH2, MIF, MOV10, MRPS11, MRPS14, MRPS22, MSH6, MTAP, MTHFD1,
MTHFD1L, MYBBP1A, MYCBP2, MYH9, MYL6, MYO1B, NACA, NAP1L1, NBR1, NCOA5, NCOA7, NEDD4, NEK1, NEK9, NFKB1, NIF3L1, NIPSNAP1, NIPSNAP2, NME1, NONO, NPM1, NSMAF, NUCLEOLIN, NUDT1, NUDT21,
NUP210, NUP214, NUP42, NUP88, NXF1, OAT, PABPC1, PABPC4, PABPN1, PAICS, PCBD1, PCBP1, PCBP2, PCMT1, PCNA, PDCD6, PDCD6IP, PDIA3, PDIA6, PDXK, PEF1, PFN1, PFN2, PGAM2, PGK1,
PHB1, PHGDH, PIP, PKM, PKP1, PLEC, PLOD1, PLOD3, PLS3, POF1B, POFUT2, POLR2A, PPA1, PPIA, PPP1CC, PPP2CA, PPP2R1A, PPP2R2B, PRDX1, PRDX2, PRDX3, PRDX4, PRDX6, PRKAR2A, PRKCI,
PRKDC, PRMT1, PRMT5, PRPF19, PRPF38B, PRPF39, PRPF6, PRPH, PRRC2C, PSMA6, PSMB1, PSMB2, PSMB5, PSMC3, PTBP1, PURA, PWP1, QPCT, RAB15, RAB1A, RAB33B, RAB39A, RAB7A, RANBP6, RASSF1,
RASSF5, RBBP4, RBBP6, RBM12B, RBM14, RBM15, RBM15B, RBM22, RBM3, RBM34, RBM39, RBMX, RBMXL2, RCBTB1, RCC2, RCN2, RDX, RNPS1, RO60, RPL10A, RPL10L, RPL11, RPL12, RPL13, RPL13A,
RPL14, RPL15, RPL18, RPL18A, RPL19, RPL21, RPL22, RPL23A, RPL24, RPL27, RPL3, RPL30, RPL31, RPL36, RPL38, RPL4, RPL5, RPL6, RPL7A, RPL8, RPLP0, RPLP1, RPLP2, RPN1, RPS10,
RPS13, RPS14, RPS16, RPS17, RPS18, RPS19, RPS2, RPS20, RPS23, RPS24, RPS3, RPS4X, RPS5, RPS6, RPS7, RPS8, RPS9, RPTN, RRP1, RSL1D1, RTCB, RUVBL1, RUVBL2, S100A11, S100A16,
S100A8, S100A9, SAFB, SAFB2, SAMHD1, SDHA, SDHB, SEC23A, SEC24A, SEC24B, SEC24C, SEC61A1, SERBP1, SERPINB13, SERPINB2, SERPINB3, SERPINB4, SET, SF3A1, SF3B3, SFN, SFPQ, SLC25A13, SLC25A3, SLC25A5,
SLC25A6, SMARCC2, SNRNP200, SNRNP70, SNRPB, SNRPC, SNRPD1, SNRPD2, SNRPD3, SNRPE, SNRPG, SPTAN1, SPTBN1, SQSTM1, SRP14, SRP9, SRPX, SRRM2, SRRT, SRSF1, SRSF10, SRSF2, SRSF3, SRSF4, SRSF5,
SRSF7, SRSF9, SSB, SSBP1, SSR4, STBD1, STK3, STK4, STRBP, SUPT16H, SYNCRIP, TAF15, TAGLN2, TARDBP, TBC1D2B, TCP1, TECR, TENM3, TEX10, TF, TFCP2, TFG, TGM1, THOC6, TIA1,
TIAL1, TIMM50, TMED10, TMEM160, TNRC6B, TOP1, TPR, TRA2A, TRAP1, TRIM21, TRIM28, TRIM41, TUBA1C, TUBA3C, TUBA4A, TUBB, TUBB1, TUBB2A, TUBB4B, TUFM, TXN, U2AF2, U2SURP, UBA52, UBC,
UBE2L3, VDAC2, VIM, VTN, WBP2, WDR11, WDR45B, WDR77, XRCC6, XRN2, YAE1, YLPM1, YTHDC2, YWHAB, YWHAE, YWHAZ, ZCCHC8, ZNF326, ZNF638
